gga-miR-218-3p
Gallus gallus, miRDB v6.0

Method: targets predicted by MirTarget, scored from 50 to 100; a score above 80 is most likely real

Predicted targets, score 80 to 90 (15):
- UNKL (unk like zinc finger)
- XKR6 (XK related 6)
- RASSF3 (Ras association domain family member 3)
- PHACTR1 (phosphatase and actin regulator 1)
- ULK4 (unc-51 like kinase 4)
- TRIL (TLR4 interactor with leucine rich repeats)
- UGCG (UDP-glucose ceramide glucosyltransferase)
- OLA1 (Obg like ATPase 1)
- ANKRD26 (ankyrin repeat domain 26)
- MESDC2 (mesoderm development candidate 2)
- FAM133B (family with sequence similarity 133 member B)
- GAB1 (GRB2 associated binding protein 1)
- CLMP (CXADR like membrane protein)
- CNKSR3 (CNKSR family member 3)
- CCNI2 (cyclin I family member 2)

Predicted targets, score 90 to 100 (8):
- RTEL1 (regulator of telomere elongation helicase 1)
- KHDRBS2 (KH RNA binding domain containing, signal transduction associated 2)
- DCAF13 (DDB1 and CUL4 associated factor 13)
- AP1M1 (adaptor related protein complex 1 mu 1 subunit)
- UBE2E2 (ubiquitin conjugating enzyme E2 E2)
- FIGNL2 (fidgetin like 2)
- TNPO1 (transportin 1)
- BBLN (bublin coiled coil protein)

Transcript models since retired from RefSeq, score 80 or more (20):
XM_015286765, XM_015281029, XM_015281048, XM_004946947, XM_015286762, XM_015286769, XM_015300265, XM_004937533, XM_015286766, XM_015286763, XM_015281040, XM_015286764, XM_015284376, XM_015281043, XM_015289446, XM_015286767, XM_015276564, XM_416008, XM_015284251, XM_419593
